Organism: Xenopus tropicalis
Source: Gene Ontology annotations
Aspect: biological process
Evidence codes: IBA biological aspect of ancestor; IEA electronic annotation; ISS sequence or structural similarity

Genes annotated directly (4):
- st3gal1 (ST3 beta-galactoside alpha-2,3-sialyltransferase 1): acts upstream of or within, IEA
- st3gal2 (ST3 beta-galactoside alpha-2,3-sialyltransferase 2 gene 1): acts upstream of or within, IEA
- st3gal8 (ST3 beta-galactoside alpha-2,3-sialyltransferase 8): acts upstream of or within, IEA
- st8sia1 (ST8 alpha-N-acetyl-neuraminide alpha-2,8-sialyltransferase 1): acts upstream of or within, ISS

Genes annotated directly: involved in, IBA (5):
- st6galnac5 (ST6 (alpha-N-acetyl-neuraminyl-2,3-beta-galactosyl-1,3)-N-acetylgalactosaminide alpha-2,6-sialyltransferase 5)
- st6galnac4 (ST6 (alpha-N-acetyl-neuraminyl-2,3-beta-galactosyl-1,3)-N-acetylgalactosaminide alpha-2,6-sialyltransferase 4)
- st6galnac6 (ST6 (alpha-N-acetyl-neuraminyl-2,3-beta-galactosyl-1,3)-N-acetylgalactosaminide alpha-2,6-sialyltransferase 6)
- st6galnac3 (ST6 (alpha-N-acetyl-neuraminyl-2,3-beta-galactosyl-1,3)-N-acetylgalactosaminide alpha-2,6-sialyltransferase 3)
- b4galnt1 (beta-1,4-N-acetyl-galactosaminyl transferase 1)

GO term: ganglioside biosynthetic process
The chemical reactions and pathways resulting in the formation of gangliosides that begins with the synthesis of a tetrasaccharide core Gal-beta-1,3-GalNAc-beta-1,4-Gal-beta-1,4-Glc-ceramide. This core can be further elongated with the sequential addition of various carbohydrate units including the addition of one or more sialic acid residues.
Identifier: GO:0001574
Synonyms: ganglio-series glycosphingolipid biosynthesis; ganglioside anabolism; ganglioside biosynthesis; ganglioside formation; ganglioside synthesis
Parent terms: is a ganglioside metabolic process; is a glycosphingolipid biosynthetic process; is a ceramide biosynthetic process
